Organism: Homo sapiens
Source: Enrichr library Rare Diseases GeneRIF ARCHS4 Predictions
Set type: genes associated with a disease
Resource: https://www.ncbi.nlm.nih.gov/gene/about-generif

Genes (200):
SLIT1, MYEF2, CRMP1, ELAVL2, MEX3A, FAM171A2, ATCAY, ATAT1, SEPTIN3, CLASP2, GABRB3, PCGF2, MSANTD3-TMEFF1, ZNF423, GNG4, HMGB3, MTCL3, NLGN2, SFPQ, ELAVL4, MAP1B, FXYD6, NBAS, TRIM36, SV2A,
ADGRL3, MAGI1, TSPAN11, GAP43, MLLT11, CACNG7, INA, BCL9, DYNC1LI2, PLEKHA8, CBX5, RP11-382A20.3, SRRM4, SMARCA4, LRRN1, NCAM1, ST8SIA2, NUDT11, DBN1, NT5DC2, ZNF608, ADGRL2, HDAC2, MACROH2A2, XPR1,
TUBB2B, NBEA, HNRNPA1, ELAVL3, TUB, MAP6, KDM5B, C14orf132, RSF1, SOX11, GPC2, AUTS2, RNF144A, KIDINS220, CECR2, PTPRS, UBXN7, RBFOX2, CAND1, RCOR2, JPT1, ITSN1, AFDN, DLL1, PGAP1,
IMPG2, DCLK1, SCN3A, CERK, TLE1, TOP2B, HNRNPA0, CASK, DRAXIN, TCAF1, MARCKSL1, ZNF462, CRACD, TUBB, NREP, TENM4, ILF3, GTF2I, PCBP4, TRIM24, MAP2, TUBA1A, PHF21B, SESTD1, FNBP1L,
SMARCC1, ANK2, CHRNA3, TMSB15A, CNTFR, TAGLN3, MYH10, BASP1, KIF5C, STMN2, PODXL2, OGA, SLC10A4, TUBB2A, CD24, KIAA1549, HES6, TCF12, TIA1, KIF21A, TMEM35A, TLX2, MAPK8, MAGED4B, NSG2,
CCDC88A, KIAA0408, NKAIN1, NIPSNAP1, SBK1, GSTA4, CCDC112, TRIB2, PFN2, TMEFF1, DCHS1, DCLK2, KIF1B, PAK3, CBX2, CEP170, STOX2, CELSR3, CHD7, CHD4, FZD3, HAND2, ENAH, YWHAQ, EIF4G2,
KIF3C, PKIA, DPYSL4, GNG2, TTC3, KIF21B, PHOX2B, SMARCA5, VANGL2, NOVA1, PANK3, CTNNA2, DPYSL5, ZNF704, CSRNP3, ZFTA, PEG10, TRIM67, HSDL1, PTPRD, B4GALNT4, RUFY3, H3-3A, PRRC2B, RP3-403A15.5,
RCN2, AGAP1, ARHGAP33, PGM2L1, PBX1, MAPT, KDM1A, ROBO1, PRR36, NSD2, CELF3, KLHL23, NINL, KIF26A, POU3F3, TUBB3, DYNC1I2, SHD, HNRNPDL, IGFBPL1, CBX1, PHOX2A, DCX, RBP3, SSBP3

Gene list: Small cell lung cancer childhood
